microRNA set: MMP3
Species: Homo sapiens
Database: miEAA, miRTarBase mature

microRNAs (3):
- hsa-miR-138-5p
- hsa-miR-93-3p
- hsa-miR-93-5p
